microRNA set: osteoblast differentiation (GO:0001649)
Species: Homo sapiens
Database: miEAA, GO Annotations indirect mature

microRNAs (848):
hsa-let-7a-3p hsa-let-7a-5p hsa-let-7b-3p hsa-let-7b-5p hsa-let-7c-3p hsa-let-7c-5p hsa-let-7e-5p hsa-let-7f-1-3p hsa-let-7f-2-3p hsa-let-7f-5p hsa-let-7i-5p hsa-miR-1-3p hsa-miR-1-5p hsa-miR-100-3p hsa-miR-100-5p hsa-miR-101-3p hsa-miR-101-5p hsa-miR-103a-2-5p hsa-miR-103a-3p hsa-miR-106a-3p hsa-miR-106a-5p hsa-miR-106b-3p hsa-miR-106b-5p hsa-miR-107 hsa-miR-10a-5p
hsa-miR-10b-5p hsa-miR-1181 hsa-miR-1182 hsa-miR-1185-1-3p hsa-miR-1185-2-3p hsa-miR-1185-5p hsa-miR-1197 hsa-miR-122-5p hsa-miR-1224-3p hsa-miR-1224-5p hsa-miR-1226-3p hsa-miR-1227-5p hsa-miR-1229-3p hsa-miR-122b-3p hsa-miR-1233-5p hsa-miR-1236-3p hsa-miR-1238-3p hsa-miR-124-3p hsa-miR-1245b-3p hsa-miR-1252-3p hsa-miR-1252-5p hsa-miR-1253 hsa-miR-1255a hsa-miR-1255b-2-3p hsa-miR-1255b-5p
hsa-miR-125a-5p hsa-miR-125b-1-3p hsa-miR-125b-5p hsa-miR-126-3p hsa-miR-126-5p hsa-miR-1260a hsa-miR-1260b hsa-miR-1264 hsa-miR-1266-3p hsa-miR-1267 hsa-miR-1268a hsa-miR-127-3p hsa-miR-127-5p hsa-miR-1270 hsa-miR-1276 hsa-miR-1277-5p hsa-miR-128-1-5p hsa-miR-128-2-5p hsa-miR-128-3p hsa-miR-1281 hsa-miR-1285-3p hsa-miR-1286 hsa-miR-1289 hsa-miR-129-5p hsa-miR-1290
hsa-miR-1298-5p hsa-miR-1301-3p hsa-miR-1303 hsa-miR-1304-3p hsa-miR-130a-3p hsa-miR-130b-5p hsa-miR-132-3p hsa-miR-1321 hsa-miR-1323 hsa-miR-133b hsa-miR-1343-5p hsa-miR-135a-5p hsa-miR-135b-3p hsa-miR-135b-5p hsa-miR-136-3p hsa-miR-138-5p hsa-miR-139-3p hsa-miR-140-5p hsa-miR-141-3p hsa-miR-141-5p hsa-miR-142-3p hsa-miR-142-5p hsa-miR-144-3p hsa-miR-145-5p hsa-miR-146a-5p
hsa-miR-146b-5p hsa-miR-1470 hsa-miR-148a-3p hsa-miR-148b-3p hsa-miR-148b-5p hsa-miR-149-3p hsa-miR-149-5p hsa-miR-151a-5p hsa-miR-153-3p hsa-miR-155-5p hsa-miR-15a-5p hsa-miR-15b-3p hsa-miR-15b-5p hsa-miR-16-1-3p hsa-miR-16-5p hsa-miR-17-5p hsa-miR-181a-2-3p hsa-miR-181a-5p hsa-miR-181b-5p hsa-miR-181c-5p hsa-miR-181d-5p hsa-miR-182-5p hsa-miR-1827 hsa-miR-183-3p hsa-miR-183-5p
hsa-miR-184 hsa-miR-186-5p hsa-miR-18a-3p hsa-miR-1909-3p hsa-miR-190a-3p hsa-miR-1915-3p hsa-miR-192-5p hsa-miR-193a-3p hsa-miR-193a-5p hsa-miR-193b-3p hsa-miR-193b-5p hsa-miR-194-3p hsa-miR-195-3p hsa-miR-195-5p hsa-miR-196a-3p hsa-miR-196a-5p hsa-miR-196b-5p hsa-miR-197-3p hsa-miR-1976 hsa-miR-198 hsa-miR-199a-5p hsa-miR-19a-3p hsa-miR-19b-3p hsa-miR-200a-3p hsa-miR-200c-3p
hsa-miR-200c-5p hsa-miR-202-3p hsa-miR-203a-3p hsa-miR-204-5p hsa-miR-205-5p hsa-miR-2053 hsa-miR-206 hsa-miR-208a-5p hsa-miR-208b-5p hsa-miR-20a-3p hsa-miR-20a-5p hsa-miR-20b-3p hsa-miR-20b-5p hsa-miR-21-3p hsa-miR-21-5p hsa-miR-211-3p hsa-miR-211-5p hsa-miR-2110 hsa-miR-2113 hsa-miR-2117 hsa-miR-214-3p hsa-miR-215-5p hsa-miR-216b-5p hsa-miR-218-5p hsa-miR-219b-5p
hsa-miR-22-3p hsa-miR-221-5p hsa-miR-222-3p hsa-miR-223-3p hsa-miR-224-5p hsa-miR-2277-3p hsa-miR-2278 hsa-miR-2392 hsa-miR-23a-3p hsa-miR-23b-3p hsa-miR-24-1-5p hsa-miR-24-2-5p hsa-miR-24-3p hsa-miR-2467-3p hsa-miR-25-3p hsa-miR-2681-3p hsa-miR-2681-5p hsa-miR-2682-3p hsa-miR-2682-5p hsa-miR-26a-5p hsa-miR-26b-5p hsa-miR-27a-3p hsa-miR-27a-5p hsa-miR-27b-3p hsa-miR-28-5p
hsa-miR-299-3p hsa-miR-299-5p hsa-miR-29a-3p hsa-miR-29c-3p hsa-miR-302b-5p hsa-miR-302c-3p hsa-miR-302c-5p hsa-miR-302d-5p hsa-miR-30a-3p hsa-miR-30a-5p hsa-miR-30b-3p hsa-miR-30b-5p hsa-miR-30c-1-3p hsa-miR-30c-2-3p hsa-miR-30c-5p hsa-miR-30d-3p hsa-miR-30d-5p hsa-miR-30e-3p hsa-miR-30e-5p hsa-miR-31-5p hsa-miR-3116 hsa-miR-3117-3p hsa-miR-3121-3p hsa-miR-3133 hsa-miR-3137
hsa-miR-3139 hsa-miR-3148 hsa-miR-3149 hsa-miR-3150a-3p hsa-miR-3153 hsa-miR-3154 hsa-miR-3157-5p hsa-miR-3160-3p hsa-miR-3161 hsa-miR-3162-5p hsa-miR-3163 hsa-miR-3167 hsa-miR-3170 hsa-miR-3175 hsa-miR-3180-5p hsa-miR-3182 hsa-miR-3185 hsa-miR-3186-3p hsa-miR-3186-5p hsa-miR-3187-3p hsa-miR-3187-5p hsa-miR-3195 hsa-miR-3198 hsa-miR-3199 hsa-miR-32-5p
hsa-miR-320a-3p hsa-miR-320b hsa-miR-320c hsa-miR-320d hsa-miR-320e hsa-miR-323a-3p hsa-miR-324-3p hsa-miR-324-5p hsa-miR-325 hsa-miR-326 hsa-miR-328-3p hsa-miR-329-5p hsa-miR-331-3p hsa-miR-335-3p hsa-miR-335-5p hsa-miR-338-3p hsa-miR-339-3p hsa-miR-33a-5p hsa-miR-33b-5p hsa-miR-340-5p hsa-miR-342-3p hsa-miR-342-5p hsa-miR-34a-3p hsa-miR-34a-5p hsa-miR-34b-3p
hsa-miR-34b-5p hsa-miR-34c-3p hsa-miR-34c-5p hsa-miR-3605-5p hsa-miR-3606-3p hsa-miR-3609 hsa-miR-361-3p hsa-miR-361-5p hsa-miR-3611 hsa-miR-3612 hsa-miR-3613-3p hsa-miR-3615 hsa-miR-3622b-5p hsa-miR-3646 hsa-miR-3658 hsa-miR-365a-5p hsa-miR-365b-5p hsa-miR-3660 hsa-miR-3661 hsa-miR-3662 hsa-miR-3667-3p hsa-miR-3668 hsa-miR-367-5p hsa-miR-3675-5p hsa-miR-3678-3p
hsa-miR-3679-5p hsa-miR-3680-3p hsa-miR-3686 hsa-miR-3688-3p hsa-miR-3691-5p hsa-miR-3692-3p hsa-miR-370-3p hsa-miR-371a-5p hsa-miR-374a-5p hsa-miR-375-3p hsa-miR-376a-5p hsa-miR-376b-5p hsa-miR-376c-3p hsa-miR-376c-5p hsa-miR-377-3p hsa-miR-377-5p hsa-miR-381-3p hsa-miR-382-5p hsa-miR-383-5p hsa-miR-3908 hsa-miR-3911 hsa-miR-3915 hsa-miR-3924 hsa-miR-3926 hsa-miR-3927-5p
hsa-miR-3928-3p hsa-miR-3928-5p hsa-miR-3942-3p hsa-miR-3945 hsa-miR-3977 hsa-miR-3978 hsa-miR-410-3p hsa-miR-411-5p hsa-miR-412-3p hsa-miR-423-3p hsa-miR-423-5p hsa-miR-424-5p hsa-miR-425-5p hsa-miR-4253 hsa-miR-4256 hsa-miR-4262 hsa-miR-4263 hsa-miR-4265 hsa-miR-4267 hsa-miR-4270 hsa-miR-4275 hsa-miR-4277 hsa-miR-4279 hsa-miR-4287 hsa-miR-429
hsa-miR-4292 hsa-miR-4293 hsa-miR-4294 hsa-miR-4296 hsa-miR-4302 hsa-miR-4307 hsa-miR-4309 hsa-miR-4310 hsa-miR-4311 hsa-miR-4314 hsa-miR-4322 hsa-miR-4326 hsa-miR-433-3p hsa-miR-4429 hsa-miR-4432 hsa-miR-4434 hsa-miR-4435 hsa-miR-4436a hsa-miR-4436b-5p hsa-miR-4438 hsa-miR-4441 hsa-miR-4443 hsa-miR-4463 hsa-miR-4469 hsa-miR-4477a
hsa-miR-4477b hsa-miR-4491 hsa-miR-4496 hsa-miR-449a hsa-miR-449b-3p hsa-miR-449b-5p hsa-miR-449c-5p hsa-miR-4502 hsa-miR-4504 hsa-miR-4509 hsa-miR-450a-1-3p hsa-miR-450a-2-3p hsa-miR-450b-5p hsa-miR-4511 hsa-miR-4514 hsa-miR-4516 hsa-miR-4517 hsa-miR-452-5p hsa-miR-4524a-3p hsa-miR-4526 hsa-miR-4529-5p hsa-miR-4531 hsa-miR-4533 hsa-miR-4534 hsa-miR-4536-3p
hsa-miR-4539 hsa-miR-455-3p hsa-miR-4633-5p hsa-miR-4643 hsa-miR-4648 hsa-miR-4651 hsa-miR-4652-3p hsa-miR-4654 hsa-miR-4657 hsa-miR-4661-5p hsa-miR-4663 hsa-miR-4664-5p hsa-miR-4666a-5p hsa-miR-4666b hsa-miR-4667-3p hsa-miR-4667-5p hsa-miR-4668-3p hsa-miR-4668-5p hsa-miR-4676-3p hsa-miR-4683 hsa-miR-4684-3p hsa-miR-4685-3p hsa-miR-4685-5p hsa-miR-4689 hsa-miR-4691-5p
hsa-miR-4692 hsa-miR-4693-3p hsa-miR-4693-5p hsa-miR-4694-3p hsa-miR-4696 hsa-miR-4697-3p hsa-miR-4698 hsa-miR-4699-5p hsa-miR-4700-5p hsa-miR-4701-5p hsa-miR-4705 hsa-miR-4707-5p hsa-miR-4712-3p hsa-miR-4715-3p hsa-miR-4716-5p hsa-miR-4722-3p hsa-miR-4724-5p hsa-miR-4726-3p hsa-miR-4727-5p hsa-miR-4728-3p hsa-miR-4728-5p hsa-miR-4729 hsa-miR-4732-5p hsa-miR-4739 hsa-miR-4742-3p
hsa-miR-4743-3p hsa-miR-4744 hsa-miR-4747-5p hsa-miR-4752 hsa-miR-4753-3p hsa-miR-4756-5p hsa-miR-4761-3p hsa-miR-4762-3p hsa-miR-4766-5p hsa-miR-4768-5p hsa-miR-4769-3p hsa-miR-4769-5p hsa-miR-4772-3p hsa-miR-4772-5p hsa-miR-4773 hsa-miR-4774-3p hsa-miR-4786-3p hsa-miR-4789-3p hsa-miR-4789-5p hsa-miR-4794 hsa-miR-4796-3p hsa-miR-4799-5p hsa-miR-4803 hsa-miR-484 hsa-miR-485-3p
hsa-miR-486-3p hsa-miR-486-5p hsa-miR-487a-3p hsa-miR-489-3p hsa-miR-490-5p hsa-miR-493-3p hsa-miR-494-3p hsa-miR-495-3p hsa-miR-495-5p hsa-miR-497-3p hsa-miR-497-5p hsa-miR-498-5p hsa-miR-499a-3p hsa-miR-499a-5p hsa-miR-5000-3p hsa-miR-5000-5p hsa-miR-5003-3p hsa-miR-5007-3p hsa-miR-5008-3p hsa-miR-5009-3p hsa-miR-500a-3p hsa-miR-501-5p hsa-miR-5010-3p hsa-miR-5011-3p hsa-miR-5011-5p
hsa-miR-503-3p hsa-miR-503-5p hsa-miR-504-5p hsa-miR-505-3p hsa-miR-505-5p hsa-miR-506-3p hsa-miR-507 hsa-miR-5089-3p hsa-miR-5090 hsa-miR-5094 hsa-miR-510-3p hsa-miR-5100 hsa-miR-513a-3p hsa-miR-513c-3p hsa-miR-514a-5p hsa-miR-516b-5p hsa-miR-517a-3p hsa-miR-517b-3p hsa-miR-517c-3p hsa-miR-5187-5p hsa-miR-5189-5p hsa-miR-518c-5p hsa-miR-5196-5p hsa-miR-5197-3p hsa-miR-519a-3p
hsa-miR-519b-3p hsa-miR-519c-3p hsa-miR-519d-3p hsa-miR-520a-5p hsa-miR-520d-3p hsa-miR-522-3p hsa-miR-525-5p hsa-miR-526b-3p hsa-miR-526b-5p hsa-miR-532-5p hsa-miR-539-3p hsa-miR-539-5p hsa-miR-543 hsa-miR-544a hsa-miR-545-3p hsa-miR-548a-3p hsa-miR-548a-5p hsa-miR-548ab hsa-miR-548ac hsa-miR-548ad-5p hsa-miR-548ae-3p hsa-miR-548ae-5p hsa-miR-548ah-3p hsa-miR-548ah-5p hsa-miR-548aj-3p
hsa-miR-548ak hsa-miR-548am-3p hsa-miR-548am-5p hsa-miR-548ao-5p hsa-miR-548ap-5p hsa-miR-548aq-3p hsa-miR-548aq-5p hsa-miR-548ar-3p hsa-miR-548ar-5p hsa-miR-548as-5p hsa-miR-548at-5p hsa-miR-548au-5p hsa-miR-548av-3p hsa-miR-548ax hsa-miR-548ay-5p hsa-miR-548az-3p hsa-miR-548az-5p hsa-miR-548b-3p hsa-miR-548b-5p hsa-miR-548bb-3p hsa-miR-548bb-5p hsa-miR-548c-3p hsa-miR-548c-5p hsa-miR-548d-3p hsa-miR-548d-5p
hsa-miR-548e-3p hsa-miR-548e-5p hsa-miR-548f-3p hsa-miR-548g-3p hsa-miR-548h-3p hsa-miR-548h-5p hsa-miR-548i hsa-miR-548j-3p hsa-miR-548j-5p hsa-miR-548n hsa-miR-548o-3p hsa-miR-548o-5p hsa-miR-548p hsa-miR-548s hsa-miR-548t-5p hsa-miR-548w hsa-miR-548x-3p hsa-miR-548y hsa-miR-548z hsa-miR-549a-3p hsa-miR-550a-3p hsa-miR-550b-3p hsa-miR-551b-5p hsa-miR-552-5p hsa-miR-555
hsa-miR-557 hsa-miR-5571-5p hsa-miR-5582-3p hsa-miR-5587-3p hsa-miR-5588-3p hsa-miR-559 hsa-miR-5590-3p hsa-miR-5591-3p hsa-miR-561-3p hsa-miR-5680 hsa-miR-5683 hsa-miR-5688 hsa-miR-5689 hsa-miR-5692a hsa-miR-5693 hsa-miR-5696 hsa-miR-5701 hsa-miR-5703 hsa-miR-574-3p hsa-miR-574-5p hsa-miR-576-3p hsa-miR-576-5p hsa-miR-577 hsa-miR-578 hsa-miR-579-3p
hsa-miR-580-3p hsa-miR-580-5p hsa-miR-582-3p hsa-miR-582-5p hsa-miR-583 hsa-miR-584-3p hsa-miR-587 hsa-miR-588 hsa-miR-597-3p hsa-miR-599 hsa-miR-600 hsa-miR-605-3p hsa-miR-605-5p hsa-miR-606 hsa-miR-6069 hsa-miR-6071 hsa-miR-6072 hsa-miR-608 hsa-miR-6086 hsa-miR-612 hsa-miR-6132 hsa-miR-615-3p hsa-miR-615-5p hsa-miR-619-3p hsa-miR-620
hsa-miR-624-3p hsa-miR-625-5p hsa-miR-627-3p hsa-miR-628-3p hsa-miR-629-3p hsa-miR-630 hsa-miR-631 hsa-miR-635 hsa-miR-636 hsa-miR-637 hsa-miR-638 hsa-miR-642a-3p hsa-miR-642b-3p hsa-miR-643 hsa-miR-6499-3p hsa-miR-650 hsa-miR-6503-3p hsa-miR-6504-3p hsa-miR-6505-3p hsa-miR-6507-3p hsa-miR-6507-5p hsa-miR-6509-3p hsa-miR-651-3p hsa-miR-6510-5p hsa-miR-6514-5p
hsa-miR-6515-3p hsa-miR-652-3p hsa-miR-654-3p hsa-miR-655-5p hsa-miR-656-3p hsa-miR-660-5p hsa-miR-661 hsa-miR-663b hsa-miR-664a-5p hsa-miR-664b-3p hsa-miR-670-3p hsa-miR-6719-3p hsa-miR-6721-5p hsa-miR-6722-3p hsa-miR-6727-3p hsa-miR-6729-3p hsa-miR-6730-3p hsa-miR-6731-5p hsa-miR-6732-3p hsa-miR-6732-5p hsa-miR-6733-5p hsa-miR-6734-3p hsa-miR-6736-3p hsa-miR-6737-3p hsa-miR-6737-5p
hsa-miR-6738-3p hsa-miR-6739-5p hsa-miR-6740-3p hsa-miR-6740-5p hsa-miR-6747-3p hsa-miR-6747-5p hsa-miR-6749-3p hsa-miR-675-3p hsa-miR-6752-3p hsa-miR-6752-5p hsa-miR-6754-5p hsa-miR-6756-3p hsa-miR-6756-5p hsa-miR-6757-5p hsa-miR-6758-3p hsa-miR-6759-5p hsa-miR-6760-5p hsa-miR-6762-5p hsa-miR-6763-3p hsa-miR-6763-5p hsa-miR-6764-5p hsa-miR-6766-5p hsa-miR-6770-5p hsa-miR-6771-3p hsa-miR-6773-3p
hsa-miR-6774-5p hsa-miR-6775-5p hsa-miR-6776-5p hsa-miR-6777-3p hsa-miR-6778-3p hsa-miR-6778-5p hsa-miR-6780a-3p hsa-miR-6781-3p hsa-miR-6783-5p hsa-miR-6785-5p hsa-miR-6787-3p hsa-miR-6788-5p hsa-miR-6790-5p hsa-miR-6791-5p hsa-miR-6792-3p hsa-miR-6796-3p hsa-miR-6796-5p hsa-miR-6800-3p hsa-miR-6806-3p hsa-miR-6808-5p hsa-miR-6809-3p hsa-miR-6810-5p hsa-miR-6812-5p hsa-miR-6817-5p hsa-miR-6819-3p
hsa-miR-6819-5p hsa-miR-6824-5p hsa-miR-6825-5p hsa-miR-6828-3p hsa-miR-6832-3p hsa-miR-6832-5p hsa-miR-6833-3p hsa-miR-6835-3p hsa-miR-6836-5p hsa-miR-6837-5p hsa-miR-6838-5p hsa-miR-6840-3p hsa-miR-6842-5p hsa-miR-6845-3p hsa-miR-6845-5p hsa-miR-6852-5p hsa-miR-6855-5p hsa-miR-6857-5p hsa-miR-6858-5p hsa-miR-6860 hsa-miR-6861-5p hsa-miR-6862-5p hsa-miR-6867-5p hsa-miR-6868-3p hsa-miR-6870-3p
hsa-miR-6872-3p hsa-miR-6874-3p hsa-miR-6877-3p hsa-miR-6877-5p hsa-miR-6878-5p hsa-miR-6879-3p hsa-miR-6881-3p hsa-miR-6883-5p hsa-miR-6889-3p hsa-miR-6890-3p hsa-miR-6890-5p hsa-miR-6891-3p hsa-miR-6893-5p hsa-miR-7-1-3p hsa-miR-7-2-3p hsa-miR-7-5p hsa-miR-708-5p hsa-miR-7108-5p hsa-miR-7110-5p hsa-miR-7111-3p hsa-miR-7113-5p hsa-miR-7151-3p hsa-miR-7153-5p hsa-miR-7155-5p hsa-miR-7157-3p
hsa-miR-7157-5p hsa-miR-7159-3p hsa-miR-7160-5p hsa-miR-7161-3p hsa-miR-7162-3p hsa-miR-744-3p hsa-miR-744-5p hsa-miR-7844-5p hsa-miR-7848-3p hsa-miR-7850-5p hsa-miR-7851-3p hsa-miR-7977 hsa-miR-802 hsa-miR-8052 hsa-miR-8056 hsa-miR-8063 hsa-miR-8077 hsa-miR-8082 hsa-miR-8085 hsa-miR-8087 hsa-miR-8089 hsa-miR-8485 hsa-miR-876-5p hsa-miR-877-3p hsa-miR-888-3p
hsa-miR-891b hsa-miR-892c-3p hsa-miR-892c-5p hsa-miR-9-5p hsa-miR-92a-1-5p hsa-miR-92a-3p hsa-miR-92b-3p hsa-miR-93-3p hsa-miR-93-5p hsa-miR-935 hsa-miR-939-3p hsa-miR-939-5p hsa-miR-940 hsa-miR-942-3p hsa-miR-942-5p hsa-miR-944 hsa-miR-95-5p hsa-miR-96-3p hsa-miR-96-5p hsa-miR-98-3p hsa-miR-98-5p hsa-miR-99a-3p hsa-miR-99a-5p
